Organism: Drosophila melanogaster
Source: FlyBase phenotype annotations (phenotypic class, or the anatomical structure affected)

Genes whose perturbation gives this phenotype (8):
- exd (extradenticle): exd<B108> PMID:19799999
- Abd-B (Abdominal B): Abd-B<unspecified> PMID:15580266
- CycE (Cyclin E): CycE<B29-25l> (ectopic) PMID:23979936; CycE<AR95> (ectopic) PMID:15580266; CycE<10.73> (ectopic) PMID:23979936
- CycA (Cyclin A): CycA<3> PMID:10837130
- hth (homothorax): hth<Meis1-P2> PMID:19799999
- pbl (pebble): pbl<3> PMID:10837130
- stg (string): stg<2> PMID:10837130
- abd-A (abdominal A): abd-A<MX1> PMID:15580266; abd-A<MX1> PMID:19799999

Phenotype: abdominal neuroblast NB6-4
Neuroblast NB6-4 found in an abdominal segment. It only generates glia (Schmid et al., 1999). It does not produce a secondary lineage (Lacin and Truman, 2016).
Identifier: FBbt:00001401
Synonyms: A1-A8 neuroblast NB6-4; abdominal neuroblast NB6-4; NB6-4A; neuroblast NB6-4 of abdomen; neuroblast NB6-4 of abdominal segment
Parent terms: is a neuroblast NB6-4; is a abdominal neuroblast; is a glioblast
